Organism: Caenorhabditis elegans
Source: Alliance of Genome Resources disease annotations
Evidence codes: IEA electronic annotation

Associated genes (1):
- pigb-1 (Mannosyltransferase): implicated via orthology, IEA based on PIGB (Hsa)

Disease: acrofrontofacionasal dysostosis 1
An acrofrontofacionasal dysostosis that is characterized by intellectual disability, short stature, hypertelorism, broad notched nasal tip, cleft lip palate, postaxial camptobrachypolysyndactyly, fibular hypoplasia and anomalies of foot structure.
Identifier: DOID:0060226
Synonyms: acro fronto facio nasal dysostosis; acrofrontofacionasal dysostosis syndrome; AFFN dysostosis; cleft lip-palate with frontonasal dysostosis and postaxial polysyndactyly; polysyndactyly, postaxial, frontonasal dysostosis, and cleft lip-palate; Richieri-Costa-Colletto syndrome
Parent terms: is a acrofrontofacionasal dysostosis
